Organism: Homo sapiens
Source: Harmonizome dataset InterPro Predicted Protein Domain Annotations
Set type: protein domain
Association: protein-protein domain associations by sequence similarity to domain signatures
Measurement: association by computational motif search

Genes (9):
SDHAF1 ETFRF1 LYRM2 LYRM4 LYRM9 LYRM7 NDUFB9 LYRM1 NDUFA6

Gene set: Complex 1 LYR protein
Link: https://www.ebi.ac.uk/interpro/entry/IPR008011
